Organism: Homo sapiens
Source: Enrichr library Rare Diseases AutoRIF ARCHS4 Predictions
Set type: genes associated with a disease
Resource: https://amp.pharm.mssm.edu/geneshot/

Genes (200):
LRPPRC, KIF11, SHCBP1, STIL, MCM3, CD2AP, EIF4G1, HUWE1, ICE1, BUB1B, MED13, NAA50, PRPF8, NUP50, RACGAP1, NEMP1, PARP1, CCNF, SFPQ, NONO, UBR5, WDHD1, LARP4, HSPD1, CKAP5,
TRRAP, EPRS1, TOP2A, BLM, NDC1, ETF1, RNF169, NBN, BIRC6, TMPO, NSD1, ABCE1, RRM2, CCNA2, EIF3A, NUP205, RFWD3, SMC4, SERBP1, KDM3B, DDX21, TASOR2, ATAD2, CPSF2, ARFGEF2,
NUP153, DHX9, CEP350, XPO1, CSE1L, TCF20, NOP14, ORC1, CNOT1, NCAPD3, SMG1, NUP188, SMC1A, NSD2, TRIP12, SNRNP200, EIF3B, XPOT, TIMELESS, XRCC5, MDN1, TPR, PI4K2B, LARP1, HEATR1,
EXO1, PRKDC, KIF15, KIFC1, IPO7, MCM4, INCENP, MCM2, ATR, HNRNPF, NCAPG, KPNB1, ARHGAP11A, DHX37, PLK4, UBA2, NUP98, NCAPD2, NUFIP2, SSRP1, HNRNPA2B1, KIF4A, NUP155, KIF23, CAPRIN1,
EIF4B, DIDO1, CDC6, E2F8, SP3, NUP58, BMS1, DHX15, OSBP, CAD, CLTC, FANCI, SUPT16H, STRN, TTK, SRSF1, ESPL1, BUB1, TPX2, ASCC3, ECT2, HASPIN, RRM1, CDCA5, KIF14,
CIP2A, TM9SF3, MCM10, TTF2, KIF2C, DDX42, SYNCRIP, UTP20, MTHFD2, DARS2, RBM27, ADAR, USP7, ATP13A3, FOXM1, PPP6R3, IPO5, KIF20A, RFC3, NUSAP1, SRPK1, PRC1, BAZ1B, PAICS, CDCA2,
POLA1, HNRNPU, TICRR, DTL, PPP4R3A, LMNB1, GART, AHCTF1, ASPM, SP1, UGGT1, G3BP1, RBM15, PDS5A, NCAPG2, WAPL, MYBL2, USP32, SLC38A1, GCN1, CCT5, MTHFD1, NCAPH, DDI2, MKI67,
RCC2, UBR4, ANAPC1, RANBP2, SIN3A, RIF1, SF3B3, USP24, SPAG5, KNTC1, PANK3, TRAPPC10, BLTP2, MTOR, MCM3AP, BRCA2, TOPBP1, PTBP3, RBM12, POLE, MASTL, CDC25A, CDK12, MCM7, HSPA9

Gene list: Lynch syndrome
